Organism: Schizosaccharomyces pombe
Source: PomBase single-locus phenotype annotations

Genes whose perturbation gives this phenotype (118):
- syt22 (guanyl-nucleotide exchange factor): syt22delta (deletion, cell growth assay) PMID:37787768
- naa20 (NatB N-acetyltransferase complex catalytic subunit Naa20): naa20delta (deletion, cell growth assay) PMID:37787768
- arv1 (Arv1-like family protein Arv1): arv1delta (deletion, cell growth assay) PMID:37787768
- cmk2 (MAPK-activated protein kinase Cmk2): cmk2delta (deletion, cell growth assay) PMID:37787768
- iwr1 (RNA polymerase II nuclear import protein Iwr1): iwr1delta (deletion, cell growth assay) PMID:37787768
- fnx1 (vacuolar amino acid transmembrane transporter Fnx1): fnx1delta (deletion, cell growth assay) PMID:37787768
- SPOM_SPBC17A3.05C (J domain-containing protein): SPBC17A3.05cdelta (deletion, cell growth assay) PMID:37787768
- acp1 (F-actin-capping protein alpha subunit): acp1delta (deletion, cell growth assay) PMID:37787768
- cox18 (protein Cox18): cox18delta (deletion, cell growth assay) PMID:37787768
- SPOM_SPAC22G7.03 (uncharacterized protein): SPAC22G7.03delta (deletion, cell growth assay) PMID:37787768
- vcx1 (CaCA proton/calcium exchanger): vcx1delta (deletion, cell growth assay) PMID:37787768
- vps1301 (lipid transfer protein): vps1301delta (deletion, cell growth assay) PMID:37787768
- sea3 (SEA complex subunit Sea3): sea3delta (deletion, cell growth assay) PMID:37787768
- atg1 (autophagy serine/threonine protein kinase Atg1): atg1delta (deletion, cell growth assay) PMID:37787768
- tfs1 (transcription elongation factor Tfs1): tfs1delta (deletion, cell growth assay) PMID:37787768
- vps68 (sorting protein Vps68): vps68delta (deletion, cell growth assay) PMID:37787768
- bun107 (WD repeat-containing protein): bun107delta (deletion, cell growth assay) PMID:37787768
- ght5 (plasma membrane high-affinity glucose/fructose:proton symporter Ght5): ght5delta (deletion, cell growth assay) PMID:37787768
- spo5 (meiotic RNA-binding protein 1): spo5delta (deletion, cell growth assay) PMID:37787768
- mbx2 (MADS-box transcription factor): mbx2delta (deletion, cell growth assay) PMID:37787768
- chp1 (heterochromatin (HP1) family chromodomain protein Chp1): chp1delta (deletion, cell growth assay) PMID:37787768
- SPOM_SPBC800.12C (ubiquitin family protein): SPBC800.12cdelta (deletion, cell growth assay) PMID:37787768
- swd22 (Set1C-histone-H3K4 methyltransferase complex subunit Swd2): swd22delta (deletion, cell growth assay) PMID:37787768
- atp7 (F0-ATPase subunit D): atp7delta (deletion, cell growth assay) PMID:37787768
- hob1 (BAR adaptor protein Hob1): hob1delta (deletion, cell growth assay) PMID:37787768
- pmc1 (P2 type calcium transporting P-type ATPase Pmc1): pmc1delta (deletion, cell growth assay) PMID:37787768
- ist1 (MVB sorting pathway protein): ist1delta (deletion, cell growth assay) PMID:37787768
- azr1 (type 2C protein phosphatase Azr1): azr1delta (deletion, cell growth assay) PMID:37787768
- rad24 (14-3-3 protein Rad24): rad24delta (deletion, cell growth assay) PMID:37787768
- SPOM_SPAC2G11.09 (Ca(2+) transporter): SPAC2G11.09delta (deletion, cell growth assay) PMID:37787768
- npr2 (Npr2/3 complex subunit Npr2): npr2delta (deletion, cell growth assay) PMID:37787768
- hal4 (serine/threonine protein kinase Hal4): hal4delta (deletion, cell growth assay) PMID:37787768
- ada1 (adenosine deaminase Ada1): ada1delta (deletion, cell growth assay) PMID:37787768
- rpp203 (ribosomal protein P2): rpp203delta (deletion, cell growth assay) PMID:37787768
- bdf2 (bromodomain-containing protein): bdf2delta (deletion, cell growth assay) PMID:37787768
- SPOM_SPBC557.02C (uncharacterized protein): SPBC557.02cdelta (deletion, cell growth assay) PMID:37787768
- sla1 (La-motif domain-containing protein): sla1delta (deletion, cell growth assay) PMID:37787768
- pat10 (protein pat10): pat10delta (deletion, cell growth assay) PMID:37787768
- rpl302 (60S ribosomal protein L3): rpl302delta (deletion, cell growth assay) PMID:37787768
- ysp2 (peptidase family M17 cytoplasmic leucyl aminopeptidase yspII (LAP yspII)): ysp2delta (deletion, cell growth assay) PMID:37787768
- gyp3 (GTPase-activating protein Gyp3): gyp3delta (deletion, cell growth assay) PMID:37787768
- pas1 (cyclin Pas1): pas1delta (deletion, cell growth assay) PMID:37787768
- ctu2 (cytosolic thiouridylase subunit Ctu2): ctu2delta (deletion, cell growth assay) PMID:37787768
- acb1 (acyl-coenzyme A binding protein): acb1delta (deletion, cell growth assay) PMID:37787768
- SPOM_SPAC1F7.11C (transcription factor): SPAC1F7.11cdelta (deletion, cell growth assay) PMID:37787768
- cgs2 (dual-specifity cAMP/cGMP phosphodiesterase Cgs2): cgs2delta (deletion, cell growth assay) PMID:37787768
- eng1 (cell septum surface endo-1,3-beta-glucanase Eng1): eng1delta (deletion, cell growth assay) PMID:37787768
- ccq1 (shelterin complex HEAT repeat subunit Ccq1): ccq1delta (deletion, cell growth assay) PMID:37787768
- swc2 (Swr1 complex histone chaperone module subunit Swc2): swc2delta (deletion, cell growth assay) PMID:37787768
- pxd1 (protein Pdx1): pxd1delta (deletion, cell growth assay) PMID:37787768
- rga2 (putative Rho-type GTPase-activating protein Rga2): rga2delta (deletion, cell growth assay) PMID:37787768
- coq7 (ubiquinone biosynthesis protein Coq7): coq7delta (deletion, cell growth assay) PMID:37787768
- rpn502 (19S proteasome regulatory subunit Rpn502): rpn502delta (deletion, cell growth assay) PMID:37787768
- uba42 (thiosulfate sulfurtransferase): uba42delta (deletion, cell growth assay) PMID:37787768
- SPOM_SPCC63.06 (WD repeat-containing protein): wdr89delta (deletion, cell growth assay) PMID:37787768
- cap1 (adenylyl cyclase-associated protein Cap1): cap1delta (deletion, cell growth assay) PMID:37787768
- jmj1 (histone demethylase Jmj1): jmj1delta (deletion, cell growth assay) PMID:37787768
- SPOM_SPAC23C11.06C (hydrolase): SPAC23C11.06cdelta (deletion, cell growth assay) PMID:37787768
- cyt2 (cytochrome c1 heme lyase): cyt2delta (deletion, cell growth assay) PMID:37787768
- ago1 (argonaute): ago1delta (deletion, cell growth assay) PMID:37787768
- mug96 (protein mug96): mug96delta (deletion, cell growth assay) PMID:37787768
- mso1 (exocytic docking protein Mso1): mso1delta (deletion, cell growth assay) PMID:37787768
- dph5 (diphthine synthase Dph5): dph5delta (deletion, cell growth assay) PMID:37787768
- SPOM_SPBC16H5.12C (uncharacterized protein): SPBC16H5.12cdelta (deletion, cell growth assay) PMID:37787768
- ssp2 (AMP-activated serine/threonine-protein kinase catalytic subunit Ssp2): ssp2delta (deletion, cell growth assay) PMID:37787768
- akr1 (palmitoyltransferase Akr1): akr1delta (deletion, cell growth assay) PMID:37787768
- nap2 (nucleosome assembly protein Nap2): nap2delta (deletion, cell growth assay) PMID:37787768
- cip2 (RNA-binding protein Cip2): cip2delta (deletion, cell growth assay) PMID:37787768
- mus7 (DNA repair protein Mus7/Mms22): mus7delta (deletion, cell growth assay) PMID:37787768
- SPOM_SPACUNK4.09 (uncharacterized protein): SPACUNK4.09delta (deletion, cell growth assay) PMID:37787768
- thi201 (phosphomethylpyrimidine kinase Thi201): thi201delta (deletion, cell growth assay) PMID:37787768
- alg10 (dolichyl-phosphate-glucose--glycolipid alpha-glucosyltransferase Alg10): alg10delta (deletion, cell growth assay) PMID:37787768
- SPOM_SPBC1604.12 (uncharacterized protein): SPBC1604.12delta (deletion, cell growth assay) PMID:37787768
- grt1 (transcription factor Grt1): grt1delta (deletion, cell growth assay) PMID:37787768
- nto1 (histone acetyltransferase complex subunit Nto1): nto1delta (deletion, cell growth assay) PMID:37787768
- atf1 (Atf-CREB family transcription factor Atf1): atf1delta (deletion, cell growth assay) PMID:37787768
- rid1 (GTPase-binding protein Rid1): rid1delta (deletion, cell growth assay) PMID:37787768
- cyp4 (cyclophilin family peptidyl-prolyl cis-trans isomerase Cyp4): cyp4delta (deletion, cell growth assay) PMID:37787768
- SPOM_SPBC14C8.15 (triglyceride lipase-cholesterol esterase): SPBC14C8.15delta (deletion, cell growth assay) PMID:37787768
- zhf1 (ER zinc importer, CDF family, Zhf1): zhf1delta (deletion, cell growth assay) PMID:37787768
- dcw1 (mannan endo-1,6-alpha-mannosidase): dcw1delta (deletion, cell growth assay) PMID:37787768
- lem2 (LEM domain nuclear inner membrane protein Heh1/Lem2): lem2delta (deletion, cell growth assay) PMID:37787768
- bit61 (Protor homolog, Bit61): bit61delta (deletion, cell growth assay) PMID:37787768
- SPOM_SPAC3C7.04 (transcription factor): SPAC3C7.04delta (deletion, cell growth assay) PMID:37787768
- tit1 (tRNA isopentenyltransferase): tit1delta (deletion, cell growth assay) PMID:37787768
- rdl2 (thiosulfate sulfurtransferase Rdl2): rdl2delta (deletion, cell growth assay) PMID:37787768
- rps1902 (40S ribosomal protein eS19): rps1902delta (deletion, cell growth assay) PMID:37787768
- dcd1 (deoxycytidylate deaminase): dcd1delta (deletion, cell growth assay) PMID:37787768
- mxr1 (peptide methionine sulfoxide reductase): mxr1delta (deletion, cell growth assay) PMID:37787768
- SPOM_SPAC212.02 (uncharacterized protein): SPAC212.02delta (deletion, cell growth assay) PMID:37787768
- SPOM_SPBC20F10.02C (uncharacterized protein): SPBC20F10.02cdelta (deletion, cell growth assay) PMID:37787768
- trm140 (tRNA (cytosine) methyltransferase): trm140delta (deletion, cell growth assay) PMID:37787768
- ctu1 (cytosolic thiouridylase subunit Ctu1): ctu1delta (deletion, cell growth assay) PMID:37787768
- SPOM_SPBP23A10.11C (circularly permuted 1,3-beta-glucanase): SPBP23A10.11cdelta (deletion, cell growth assay) PMID:37787768
- upf1 (ATP-dependent RNA helicase Upf1): upf1delta (deletion, cell growth assay) PMID:37787768
- dcn1 (neddylation protein Dcn1): dcn1delta (deletion, cell growth assay) PMID:37787768
- klp9 (kinesin-6 family microtubule motor protein Klp9): klp9delta (deletion, cell growth assay) PMID:37787768
- vps11 (HOPs complex subunit Pep5/Vps11): vps11delta (deletion, cell growth assay) PMID:37787768
- SPOM_SPBC16H5.08C (ATP-binding cassette sub-family F protein): SPBC16H5.08cdelta (deletion, cell growth assay) PMID:37787768
- dsd1 (dihydroceramide delta-4 desaturase): dsd1delta (deletion, cell growth assay) PMID:37787768
- SPOM_SPAC8E11.06 (uncharacterized protein): SPAC8E11.06delta (deletion, cell growth assay) PMID:37787768
- nup37 (nucleoporin): nup37delta (deletion, cell growth assay) PMID:37787768
- alg6 (glucosyltransferase Alg6): alg6delta (deletion, cell growth assay) PMID:37787768
- sds23 (protein sds23): sds23delta (deletion, cell growth assay) PMID:37787768
- cpn1 (caprin): cpn1delta (deletion, cell growth assay) PMID:37787768
- aut12 (autophagy associated protein Aut12): mon1delta (deletion, cell growth assay) PMID:37787768
- cdr1 (serine/threonine protein kinase (NIM1 family) Cdr1/Nim1): cdr1delta (deletion, cell growth assay) PMID:37787768
- nde1 (NADH dehydrogenase): nde1delta (deletion, cell growth assay) PMID:37787768
- SPOM_SPBC530.11C (transcription factor): SPBC530.11cdelta (deletion, cell growth assay) PMID:37787768
- dre4 (splicing-associated factor Dre4): dre4delta (deletion, cell growth assay) PMID:37787768
- cmc2 (cytochrome c oxidase biogenesis protein cmc2): cmc1delta (deletion, cell growth assay) PMID:37787768
- SPOM_SPAC17A5.05C (uncharacterized protein): SPAC17A5.05cdelta (deletion, cell growth assay) PMID:37787768
- ham1 (nucleoside triphosphatase Ham1): ham1delta (deletion, cell growth assay) PMID:37787768
- ryh1 (Rab family GTPase Ryh1): ryh1delta (deletion, cell growth assay) PMID:37787768
- swc5 (Swr1 complex subunit Swc5): swc5delta (deletion, cell growth assay) PMID:37787768
- SPOM_SPCC1672.11C (P-type ATPase P5 type): SPCC1672.11cdelta (deletion, cell growth assay) PMID:37787768
- swc3 (Swr1 complex histone chaperone module subunit Swc3): swc3delta (deletion, cell growth assay) PMID:37787768
- sdc1 (Set1C complex and Lid2 complex subunit, Dpy-30 domain Sdc1): sdc1delta (deletion, cell growth assay) PMID:37787768

Further genes annotated to more specific terms (1):
tps1

Phenotype: resistance to cold
A cell phenotype observed in the vegetative growth phase of the life cycle in which cells show decreased sensitivity to cold.
Identifier: FYPO:0001450
Synonyms: increased growth during cellular response to cold; increased vegetative cell population growth during cellular response to cold; resistance to cold during vegetative growth; resistance to low temperature; resistant to cold
Parent terms: is a resistance to stress during vegetative growth
Child terms with annotated genes: resistance to freezing (1)
